ehlers-danlos
Homo sapiens, Enrichr library OMIM Expanded

Set type: genes associated with a disease
Resource: http://www.omim.org/downloads

Genes (88):
- FOS (Fos proto-oncogene, AP-1 transcription factor subunit)
- JAK1 (Janus kinase 1)
- GIPC1 (GIPC PDZ domain containing family member 1)
- CREB1 (cAMP responsive element binding protein 1)
- PLAG1 (PLAG1 zinc finger)
- PTPRK (protein tyrosine phosphatase receptor type K)
- AXIN2 (axin 2)
- CAV3 (caveolin 3)
- PPARA (peroxisome proliferator activated receptor alpha)
- ADCY2 (adenylate cyclase 2)
- HMGA2 (high mobility group AT-hook 2)
- IQGAP1 (IQ motif containing GTPase activating protein 1)
- ARNT (aryl hydrocarbon receptor nuclear translocator)
- KPNA2 (karyopherin subunit alpha 2)
- IGF1R (insulin like growth factor 1 receptor)
- EP300 (EP300 lysine acetyltransferase)
- ARHGEF4 (Rho guanine nucleotide exchange factor 4)
- RELA (RELA proto-oncogene, NF-kB subunit)
- APC (APC regulator of Wnt signaling pathway)
- PIK3R1 (phosphoinositide-3-kinase regulatory subunit 1)
- CGA (glycoprotein hormones, alpha polypeptide)
- TNXB (tenascin XB)
- C1R (complement C1r)
- NCOR2 (nuclear receptor corepressor 2)
- VIPR1 (vasoactive intestinal peptide receptor 1)
- HDAC2 (histone deacetylase 2)
- CEBPA (CCAAT enhancer binding protein alpha)
- HNF1A (HNF1 homeobox A)
- JAK2 (Janus kinase 2)
- HNF1B (HNF1 homeobox B)
- ADRB2 (adrenoceptor beta 2)
- PRKACA (protein kinase cAMP-activated catalytic subunit alpha)
- GTF2B (general transcription factor IIB)
- COL1A2 (collagen type I alpha 2 chain)
- DRD2 (dopamine receptor D2)
- NHERF1 (NHERF family PDZ scaffold protein 1)
- GNAQ (G protein subunit alpha q)
- HSP90AA1 (heat shock protein 90 alpha family class A member 1)
- HNF4A (hepatocyte nuclear factor 4 alpha)
- POU2F1 (POU class 2 homeobox 1)
- DRD1 (dopamine receptor D1)
- PTPRU (protein tyrosine phosphatase receptor type U)
- CSNK2A1 (casein kinase 2 alpha 1)
- CTNNB1 (catenin beta 1)
- COL5A2 (collagen type V alpha 2 chain)
- EGFR (epidermal growth factor receptor)
- TSHB (thyroid stimulating hormone subunit beta)
- AKAP13 (A-kinase anchoring protein 13)
- CSNK2A2 (casein kinase 2 alpha 2)
- PTK2 (protein tyrosine kinase 2)
- PLOD1 (procollagen-lysine,2-oxoglutarate 5-dioxygenase 1)
- CDK1 (cyclin dependent kinase 1)
- NFKB1 (nuclear factor kappa B subunit 1)
- TFAP2A (transcription factor AP-2 alpha)
- FUS (FUS DNA/RNA binding protein)
- ADORA2A (adenosine A2a receptor)
- GNAI2 (G protein subunit alpha i2)
- SMAD1 (SMAD family member 1)
- CTBP1 (C-terminal binding protein 1)
- AHR (aryl hydrocarbon receptor)
- LHB (luteinizing hormone subunit beta)
- CRHR1 (corticotropin releasing hormone receptor 1)
- CCND1 (cyclin D1)
- B4GALT7 (beta-1,4-galactosyltransferase 7)
- TSHR (thyroid stimulating hormone receptor)
- LHCGR (luteinizing hormone/choriogonadotropin receptor)
- PPP2CA (protein phosphatase 2 catalytic subunit alpha)
- CXCR2 (C-X-C motif chemokine receptor 2)
- PTGIR (prostaglandin I2 receptor)
- MEN1 (menin 1)
- COL1A1 (collagen type I alpha 1 chain)
- CREBBP (CREB binding lysine acetyltransferase)
- COL3A1 (collagen type III alpha 1 chain)
- ADCY1 (adenylate cyclase 1)
- NR2F1 (nuclear receptor subfamily 2 group F member 1)
- CDX2 (caudal type homeobox 2)
- THRA (thyroid hormone receptor alpha)
- CAV1 (caveolin 1)
- PTPN13 (protein tyrosine phosphatase non-receptor type 13)
- COL5A1 (collagen type V alpha 1 chain)
- ADCY5 (adenylate cyclase 5)
- RGS18 (regulator of G protein signaling 18)
- GNAS (GNAS complex locus)
- BUB1 (BUB1 mitotic checkpoint serine/threonine kinase)
- STAT3 (signal transducer and activator of transcription 3)
- AIP (AHR interacting HSP90 co-chaperone)
- SLC39A13 (solute carrier family 39 member 13)
- OPRD1 (opioid receptor delta 1)
